Gene list: intermediate stratum of r8Lim
Species: Mus musculus
Database: Enrichr library Allen Brain Atlas
Set type: genes expressed above or below the brain average in a brain structure
Resource: http://www.brain-map.org/

Up-regulated or higher (301):
Aanat, Aass, Abca7, Acly, Acrbp, Adam19, Adam9, Adamdec1, Adamts2, Adamts3, Adcy10, Adgre1, Adora3, Alms1, Angptl6, Ankrd35, Anxa4, Aph1a, Aqp9, Armcx5, Asb2, Asb6, Aspg, Aste1, Tat,
Atic, Atmin, Atp1b4, Atp4a, Bbs7, Bckdk, Bend3, Bhmt2, Blmh, Btnl9, C10ORF2, C11ORF73, C5ORF28, C8ORF59, C9ORF173, Cables2, Capn1, Caskin2, Catsper2, Cavin1, Cd151, Cd48, Cd79b, Cdk2ap1, Cdkl4,
Cdkn2d, Cdx2, Cep164, Chrm2, Chrna10, Cisd2, Clcn6, Cln8, CMTM2, Cnn1, Col13a1, Col14a1, Cops9, Cpne1, Cxcl10, Cyp2r1, Dad1, Dbh, Dcaf15, Dcdc5, Dcn, Dcun1d4, Ddt, Dennd2c, Dipk1a,
Dnai7, Dnmt3a, Dock8, Dok4, Drc3, Dtd1, Dusp22, Dusp28, Dynlt2b, Eif4b, Eif4enif1, Elovl2, Engase, Entpd1, Entpd3, Esyt1, Etv3, Exog, Exosc1, Fam169a, Fance, Fez2, Fgf15, Fgf20, Fgf21,
Folr2, Fstl1, Galnt12, Gfus, Ghrh, Ghsr, Glb1l, Gls, Gne, Golt1a, Gpha2, Gpr157, Gpr63, Gsc, Gsdmd, Gsdme, Hal, Hapln1, Hars1, Haus1, Hectd3, Hibch, Hmgxb3, Hmx1, Hoxa2,
Hoxc6, Hsd17b7, Idua, Il12rb1, Il18bp, Ing1, Insrr, Iqch, Irf6, Isg15, Itgax, Kat5, Kcna5, Kcna7, Kcnh2, Kdm5d, Khk, KIAA0430, Klf1, Klhl24, Klrg2, Krt28, Letmd1, Lgals1, Lig1,
Lims1, Lipe, Lpin1, Lrrc14, Lrriq4, Lrsam1, Lsm3, Ly6g6d, Lysmd1, Lyzl6, M6pr, Mall, Mat1a, Mbnl1, Mc4r, Mcc, Mettl14, Mettl15, Mfsd1, Mmrn2, Mpz, Mrap2, Mrpl19, Mrpl20, Mrps22,
MS4A6A, Msgn1, Msh2, Msto1, Mtor, Myb, Myo1a, Myo1g, Nccrp1, Ncoa7, Nrf1, Nfe2l2, Nherf2, Nkrf, Nod1, Nod2, Myc, Nr2c2ap, Olig3, Or13a1, Ostc, P2rx3, Pak2, Pam16, Parp16,
Pax7, Pcbp3, Pcdhb2, Pdilt, Pex14, Phkg1, Pigx, Pigz, Pik3cg, Pilrb1, Plcd1, Plk3, Pms1, Popdc3, Ppp2r2b, Prrx2, Prss41, Psen1, Pspn, Pth1r, Ptprm, Pus7, Rab2b, Rab32, Rbms1,
Reep4, Rgs19, Rgsl1, Rin2, Rnf168, Rpap1, Sack1b, Samd3, Scarb1, Scn9a, Sdr16c5, Sema4a, SERPINA3, Setbp1, Siah3, Siglece, Sit1, Slbp, Slc10a1, Slc11a2, Slc15a5, Slc24a1, Slc4a8, Slc6a16, Slc9a8,
Slc9d1, Sox5, Spata9, Spint4, Srpk3, Srprb, St3gal3, St8sia4, Stat1, Sycp3, Syk, Szt2, Tacr2, Tas1r3, TAS2R1, Tbx21, Tcirg1, Tfpi, Tigd4, Tm2d1, Tmprss5, TP53BP2, Trim36, Tsc22d4, Tsen54,
Tubb4a, Txlng, Tyms, Tyr, Tyw2, Ufc1, Unc93a, Urb2, Vac14, Veph1, Wdfy4, Wdr81, Wfikkn1, Wnt1, Wnt10b, Wnt2b, Wnt4, Wnt8b, Xkr9, Xpnpep2, Zbtb1, Zfp24, Zfp511, Zfp654, ZNF519,
ZNF559-ZNF177

Down-regulated or lower (300):
Srsf7, Gpr3, Rnase12, Inpp1, Slc39a1, Atg13, Ankk1, Mpped2, Prr14, Zbtb33, Man1a2, Wdr38, Zc3h10, Gpx8, Syne2, Mis12, Galt, Pop1, Uggt2, Fam107a, Slc46a2, Sidt2, Ptprn2, Mrps16, Ift38,
Sdhc, Slc16a13, Eif4ebp1, Polr3f, Elmo2, Cpsf7, Ifitm3, Hacl2, Tab2, Pdx1, Mettl25b, Sike1, Dapk2, Dolk, Rhobtb2, Mmp12, Fxr2, C17ORF98, Sema4c, Alas1, Pglyrp1, C19ORF45, Tubgcp5, Shisa2, Eef1g,
Nme7, Ocm, Armc1, Lims2, Pdzd4, Ttc8, Pdcd1, Ugt2a2, Snai1, Sar1a, Apof, Ereg, Sash3, Atf7ip, Slc6a1, Aldh3a2, Klk10, Appl2, Zdhhc23, ZNF334, Dpy19l3, Rictor, Ido2, Klf15, Snrnp70,
Nr2f1, Agbl5, Sh3kbp1, Aqp3, Atpsckmt, Slc6a20b, Kdm5b, Or56a3, Rfwd3, Ccnl2, Nhlh2, Sqor, Myod1, Slc23a1, Esco1, Mynn, Mfng, Klhl31, Blk, Slc25a35, Dnaaf4, Fam47c, Upk3a, Nsmce4a, Dpep2,
Ncln, Vopp1, Egfl7, Ccnyl1, Lyplal1, Chd3, Grap, Tbc1d20, Stat6, Senp2, Rln1, Cpxm2, Mpv17l2, Agxt, Slc22a1, Sh3gl3, Antxr1, Ctsh, Klrg1, Or9a2, C1qa, Tecpr1, Or4d6, Zbtb8b, Klhdc4,
Ptk2, Psmg3, Nectin2, Ctsf, CXORF66, Svbp, Ifrd2, Ugt2b5, Alg3, Ccn5, Cfb, Lzic, FAHD2B, Rtl6, Mmp28, Hephl1, Gtf2a1, Katnal1, Vgll2, Tspyl1, Mettl8, Tpsg1, KIAA1324, Cdk17, Ano1,
Upb1, Tceanc, OR5J2, Cd209b, Cdc42ep2, Ddx3x, Trappc9, Sdccag8, Srpx2, Prdm9, Spata1, Rmi1, Bbs9, Nox4, Prss33, Ctsc, Spcs1, Tmem245, Ahsa1, Naa35, Tbc1d10a, Fndc8, Cyyr1, Ltbp1, Mtmr4,
Rsph14, Tmem119, Oxgr1, Sap30bp, Pomgnt1, Tmem17, Or4b1, Mmp14, Api5, ZNF644, Mprip, Egfr, 1700024G13Rik, Mmp10, Exosc10, Gucy2c, Hmg20a, Ect2, Dhx8, Lyg2, Fbxo25, C9ORF152, Sell, Tef, Ptges2,
P3h3, Xpo1, Ilk, Tom1, Nucks1, Ccnj, Rhbdl1, Mov10, Macroh2a1, Sulf2, Pprc1, Chac2, Cbx7, Spink1, Xrcc2, Nupr1, Ptgis, Adnp2, Tbc1d13, Apip, Ncf2, Anapc16, Rbbp7, Rpe65, Wls,
Lefty2, Fkbp1a, Fbxl7, Cfi, Fbxo4, Utp23, Npepps, Unc79, Serpinb11, Gkn1, C7ORF25, Gsg1, Abhd13, Foxh1, Itpr1, Rpl11, Cntrob, Arfgap3, Mcfd2, Acox1, Flcn, Rp1l1, Banp, Tjp2, St6gal1,
Il12a, Dnase1l3, Kmt5b, Pank1, Dnajc4, Aspn, Eps8l2, Sec61a1, Apold1, Hsd17b4, Tdrkh, Myt1l, C1qc, Lancl3, Tll1, Pkm, Lrrc8b, Cilk1, Dgat2, Crip3, Fcgr2b, Galm, Fermt1, Nipal2, Rpgr,
Efcab5, Mtmr10, Esam, Zfpl1, Pigyl, Dynlt5, Sys1, Lrrc3b, Olah, Tmem82, Araf, Coch, Acp3, C11ORF88, Gda, Sox18, Kbtbd4, Tram1, Enox1, Lsr, Mast3, Gamt, Rsbn1, Ubqlnl, Spata2
